# Cysteine-1 iModulon

Organism: Escherichia coli K-12 MG1655
Source: iModulonDB, dataset modulome
Method: independent component analysis of an RNA expression compendium
Expression variance explained: 1.08%

Member genes:
- iaaA (b0828): isoaspartyl dipeptidase proenzyme [Amino acid transport and metabolism]
- gsiA (b0829): glutathione ABC transporter ATP binding subunit GsiA [Inorganic ion transport and metabolism]
- gsiB (b0830): glutathione ABC transporter periplasmic binding protein [Amino acid transport and metabolism]
- gsiC (b0831): glutathione ABC transporter membrane subunit GsiC [Amino acid transport and metabolism]
- gsiD (b0832): glutathione ABC transporter membrane subunit GsiD [Amino acid transport and metabolism]
- yciW (b1287): putative oxidoreductase [Function unknown]
- tcyP (b1729): cystine/sulfocysteine:cation symporter [Intracellular trafficking, secretion, and vesicular transport]
- tcyJ (b1920): cystine ABC transporter periplasmic binding protein [Amino acid transport and metabolism]
- cbl (b1987): DNA-binding transcriptional activator Cbl [Transcription]
- yeeD (b2012): putative sulfurtransferase YeeD [Post-translational modification, protein turnover,and chaperones]
- yeeE (b2013): inner membrane protein YeeE [Function unknown]
- cysK (b2414): O-acetylserine sulfhydrylase A [Amino acid transport and metabolism]
- cysM (b2421): cysteine synthase B [Amino acid transport and metabolism]
- cysA (b2422): sulfate/thiosulfate ABC transporter ATP binding subunit [Inorganic ion transport and metabolism]
- cysW (b2423): sulfate/thiosulfate ABC transporter inner membrane subunit CysW [Inorganic ion transport and metabolism]
- cysU (b2424): sulfate/thiosulfate ABC transporter inner membrane subunit CysU [Inorganic ion transport and metabolism]
- cysP (b2425): thiosulfate/sulfate ABC transporter periplasmic binding protein CysP [Inorganic ion transport and metabolism]
- ygbE (b2749): conserved inner membrane protein YgbE [Function unknown]
- cysC (b2750): adenylyl-sulfate kinase [Nucleotide transport and metabolism]
- cysN (b2751): sulfate adenylyltransferase subunit 1 [Coenzyme transport and metabolism]
- cysD (b2752): sulfate adenylyltransferase subunit 2 [Coenzyme transport and metabolism]
- cysH (b2762): phosphoadenosine phosphosulfate reductase [Amino acid transport and metabolism]
- cysI (b2763): sulfite reductase, hemoprotein subunit [Coenzyme transport and metabolism]
- cysJ (b2764): sulfite reductase, flavoprotein subunit [Amino acid transport and metabolism]
- nlpA (b3661): lipoprotein-28 [Cell wall/membrane/envelope biogenesis]
- sbp (b3917): sulfate/thiosulfate ABC transporter periplasmic binding protein Sbp [Inorganic ion transport and metabolism]
- ytiC (b4720): protein YtiC
- ytiD (b4721): protein YtiD

Regulator: CysB
Function: Cysteine biosynthesis, sulfate assimilation
Category: Amino Acid Metabolism
Overlap with the known regulon: precision 57%, recall 52%
